RP5-1186N24.3
Homo sapiens, miEAA, NPInter precursor

microRNAs (4):
hsa-mir-378j hsa-mir-4498 hsa-mir-451a hsa-mir-4526
